Organism: Homo sapiens
Source: Enrichr library Azimuth 2023
Set type: marker genes of a cell type
Resource: https://azimuth.hubmapconsortium.org/

Genes (9):
C1orf116 EPIST FUT3 KLK11 MAB21L4 PADI1 RNASE7 RNF39 SPRR1A

Gene list: Tonsil-L1-Epithelial
